positive regulation of vacuole organization
Rattus norvegicus, Gene Ontology annotations

Any process that activates or increases the frequency, rate or extent of a process involved in the formation, arrangement of constituent parts, or disassembly of a vacuole.

Identifier: GO:0044090
Synonyms: positive regulation of vacuole organisation
Parent terms: is a positive regulation of organelle organization; is a regulation of vacuole organization
Regulates: positively regulates vacuole organization
Child terms with annotated genes: positive regulation of lysosome organization (6); positive regulation of autophagosome assembly (24)
Aspect: biological process
Evidence codes: IBA biological aspect of ancestor; IEA electronic annotation; ISO sequence orthology

Genes annotated directly (2):
- Anxa2 (annexin A2): involved in, ISO
- Elapor1 (endosome-lysosome associated apoptosis and autophagy regulator 1): involved in, IBA; IEA; ISO

Further genes annotated to more specific terms (29):
Lrsam1, Snx7, Atg2a, Atm, Ralb, Pip4k2a, Becn1, Trim32, Pip4k2c, Irgm, Rab3gap1, Rab3gap2, Ppp3cb, Snx18, Sting1, Mcoln1, Atg7, Usp33, Wdr45, Gabarap, Ulk1, Chek2, Snx30, Snx4, Moap1,
Wipi1, Grn, Sh3glb1, Pip4k2b
